GO term: succinyl-CoA metabolic process
Species: Schizosaccharomyces pombe
Database: Gene Ontology annotations
Description: The chemical reactions and pathways involving succinyl-CoA, a compound composed of the monovalent acyl group 3-carboxypropanoyl, derived from succinic acid by loss of one OH group, linked to coenzyme A.
Identifier: GO:0006104
Synonyms: succinyl-CoA metabolism
Parent terms: is a acyl-CoA metabolic process
Aspect: biological process
Evidence codes: IBA biological aspect of ancestor; ISS sequence or structural similarity

Genes annotated directly (2):
- lsc2 (succinate-CoA ligase beta subunit Lsc2): involved in, IBA
- SPOM_SPAC16E8.17C (succinate-CoA ligase alpha subunit): involved in, ISS
